Organism: Homo sapiens
Source: DSigDB
Evidence: text mining of abstracts

Genes named with it (3):
- GCK (glucokinase): PMID 21332630, 21093145, 24127818, 21348912, 21431101, 21699645
- SRD5A1 (steroid 5 alpha-reductase 1): PMID 24127818, 24411083, 21875161, 23826050, 21933326, 23202285
- AKR1B1 (aldo-keto reductase family 1 member B): PMID 20124490, 20087060, 20426708, 22755506, 22659250, 21216197

Compound: Dutasteride
